GO term: glycerol-3-phosphate dehydrogenase [NAD(P)+] activity
Species: Mus musculus
Database: Gene Ontology annotations
Description: Catalysis of the reaction: sn-glycerol 3-phosphate + NAD(P)+ = glycerone phosphate + NAD(P)H + H+.
Identifier: GO:0047952
Synonyms: glycerol phosphate dehydrogenase (nicotinamide adenine dinucleotide (phosphate)) activity; glycerol-3-phosphate dehydrogenase (NAD(P)+) activity
Parent terms: is a oxidoreductase activity, acting on the CH-OH group of donors, NAD or NADP as acceptor
Child terms with annotated genes: glycerol-3-phosphate dehydrogenase (NAD+) activity (2)
Aspect: molecular function
Evidence codes: IBA biological aspect of ancestor; IDA direct assay

Genes annotated directly (1):
- Gpd1 (glycerol-3-phosphate dehydrogenase 1 (soluble)): enables, IDA (occurs in liver) PMID:11147825; IDA (occurs in metanephros) PMID:11147825; IDA (occurs in skeletal muscle tissue) PMID:11147825; IDA PMID:6105153; 1 more

Shown not to apply (1):
Gpd1l

Further genes annotated to more specific terms (1):
- Gpd1l (glycerol-3-phosphate dehydrogenase 1-like)
